Compound: Resveratrol-13C6
Species: Homo sapiens
Database: DSigDB
Evidence: Therapeutic Target Database

Inhibitor (4):
- NQO2 (N-ribosyldihydronicotinamide:quinone dehydrogenase 2)
- PTGS1 (prostaglandin-endoperoxide synthase 1)
- CSNK2A1 (casein kinase 2 alpha 1)
- PTGS2 (prostaglandin-endoperoxide synthase 2)
